GO term: positive regulation of protein localization to lysosome
Species: Gallus gallus
Database: Gene Ontology annotations
Description: Any process that activates or increases the frequency, rate or extent of protein localization to lysosome.
Identifier: GO:0150032
Parent terms: is a regulation of protein localization to lysosome; is a positive regulation of protein localization
Regulates: positively regulates protein localization to lysosome
Aspect: biological process
Evidence codes: IEA electronic annotation; ISS sequence or structural similarity

Genes annotated directly (3):
- LAMTOR1 (late endosomal/lysosomal adaptor, MAPK and MTOR activator 1): involved in, IEA
- GPR137B (G protein-coupled receptor 137B): involved in, IEA
- TLDC1 (TBC/LysM-associated domain containing 1): involved in, IEA; ISS
